RTF1 (Homo sapiens): relations recorded in curated interaction databases

RTF1 interacts with ACTC1 (BioGRID) [PMID 30890647]; APEX1 (BioGRID) [PMID 34079125]; APP (BioGRID) [PMID 21244100, 21832049]; ARRB1 (IntAct/BioGRID) [PMID 17353931, 28514442, 33961781]; ARRB2 (IntAct/BioGRID) [PMID 28514442, 33961781]; BAG2 (BioGRID) [PMID 33961781]; BRD2 (BioGRID) [PMID 36736316]; BRD4 (BioGRID) [PMID 26344197, 32416067]; BUB1 (BioGRID) [PMID 36736316]; CBX3 (BioGRID) [PMID 34079125]; CD81 (BioGRID) [PMID 23463506]; CDC73 (IntAct/BioGRID) [PMID 15923622, 16024656, 20178742, 35831314]; CDK1 (BioGRID) [PMID 36736316]; CDK11B (BioGRID) [PMID 35831314]; CENPA (BioGRID) [PMID 34079125]; CHD1 (BioGRID) [PMID 26344197]; COIL (BioGRID) [PMID 34079125]; CSNK2A1 (IntAct/BioGRID) [PMID 22939629, 32707033, 36736316]; CSNK2A2 (IntAct/BioGRID) [PMID 32707033, 36736316]; CSNK2A3 (BioGRID) [PMID 36736316]; CTR9 (IntAct/BioGRID) [PMID 16024656, 18469135, 20178742, 22939629, 26344197, 35831314]; DDX23 (BioGRID) [PMID 34079125]; DENND2D (IntAct/BioGRID) [PMID 26186194, 28514442, 33961781]; DHX40 (BioGRID) [PMID 34079125]; DHX8 (BioGRID) [PMID 34079125].
RTF1 interacts with DNMT3A (BioGRID) [PMID 21406692]; DNMT3B (BioGRID) [PMID 21406692]; EFTUD2 (BioGRID) [PMID 28515276]; ENG (IntAct) [PMID 31540324]; EP300 (BioGRID) [PMID 33742100]; EPB41L3 (BioGRID) [PMID 33961781]; ETF1 (BioGRID) [PMID 22863883]; FGF11 (BioGRID) [PMID 28027390]; FGF12 (BioGRID) [PMID 33961781]; GSPT1 (BioGRID) [PMID 22863883]; H2AJ (BioGRID) [PMID 33961781]; H2BC10 (BioGRID) [PMID 34079125]; H2BC21 (IntAct/BioGRID) [PMID 30021884]; H2BC4 (BioGRID) [PMID 34079125]; H2BC6 (BioGRID) [PMID 34079125]; H2BC7 (BioGRID) [PMID 34079125]; H2BC8 (BioGRID) [PMID 34079125]; HADHA (BioGRID) [PMID 20305087]; HADHB (BioGRID) [PMID 20305087]; HDGFL2 (BioGRID) [PMID 35831314]; HSPA1A (BioGRID) [PMID 33961781]; HSPA1B (BioGRID) [PMID 33961781]; HSPA2 (BioGRID) [PMID 33961781]; HSPA7 (BioGRID) [PMID 33961781]; HSPH1 (IntAct/BioGRID) [PMID 24981860].
RTF1 interacts with LEO1 (IntAct/BioGRID) [PMID 15923622, 16024656, 18469135, 20178742, 22939629, 26344197 and 1 more]; LINC02910 (BioGRID) [PMID 33961781]; LMNA (IntAct/BioGRID) [PMID 29568061]; MAGEA9 (BioGRID) [PMID 33961781]; MAGEA9B (BioGRID) [PMID 33961781]; MAP4K2 (BioGRID) [PMID 32640226]; MYC (BioGRID) [PMID 36424410]; NEDD4 (BioGRID) [PMID 19953087]; NIFK (BioGRID) [PMID 34079125]; NOP56 (BioGRID) [PMID 34079125]; NTRK1 (BioGRID) [PMID 25921289]; NUMA1 (BioGRID) [PMID 26344197]; PAF1 (IntAct/BioGRID) [PMID 16024656, 18469135, 19410543, 20178742, 22939629, 24981860 and 2 more]; PARP1 (BioGRID) [PMID 34079125]; PDCD6 (IntAct/BioGRID) [PMID 24981860]; PIP4K2A (IntAct/BioGRID) [PMID 28514442, 33961781]; PIP4K2C (BioGRID) [PMID 33961781]; PLCD3 (BioGRID) [PMID 33961781]; PLEKHJ1 (BioGRID) [PMID 33961781]; POLR1G (BioGRID) [PMID 34079125]; POLR2A (IntAct) [PMID 16024656]; PRKN (BioGRID) [PMID 35256949, 35509820]; PTPN11 (BioGRID) [PMID 21726809]; PTPN6 (BioGRID) [PMID 35938192]; RBPJ (BioGRID) [PMID 36129980].
RTF1 interacts with RIGI (BioGRID) [PMID 32513696]; RIOK2 (BioGRID) [PMID 36736316]; RNGTT (BioGRID) [PMID 29395067]; RPL31 (BioGRID) [PMID 34079125]; RPL35A (BioGRID) [PMID 26344197]; RPL37 (BioGRID) [PMID 26344197]; RPS6 (BioGRID) [PMID 34079125]; SERF2 (BioGRID) [PMID 33961781]; SKIC8 (IntAct/BioGRID) [PMID 20178742, 35831314]; SNX6 (BioGRID) [PMID 22863883]; SRPK2 (IntAct/BioGRID) [PMID 23602568]; SRRM2 (BioGRID) [PMID 26344197]; SSRP1 (BioGRID) [PMID 22939629, 26344197]; STAT1 (BioGRID) [PMID 22863883]; SUPT16H (BioGRID) [PMID 22939629, 26344197]; SUPT5H (BioGRID) [PMID 26344197, 29395067]; SYT2 (BioGRID) [PMID 33961781]; TCEA1 (IntAct/BioGRID) [PMID 20178742]; TERF2IP (BioGRID) [PMID 34079125]; TIPARP (BioGRID) [PMID 35439318]; TRIM67 (BioGRID) [PMID 36215168]; TRPM8 (BioGRID) [PMID 22939629]; UBE2A (IntAct) [PMID 19410543]; UBE2B (IntAct) [PMID 19410543]; UBTF (BioGRID) [PMID 26344197].
RTF1 interacts with XRCC6 (BioGRID) [PMID 30585729]; YAP1 (BioGRID) [PMID 22863883]; ZC3H18 (BioGRID) [PMID 26344197]; ZNF330 (BioGRID) [PMID 34079125]; ZRANB1 (BioGRID) [PMID 35944360]; ZRANB2 (BioGRID) [PMID 35831314].
RTF1 is in a complex with CDC73 (IntAct) [PMID 14681455, 20178742, 33811920]; CTR9 (IntAct) [PMID 14681455, 20178742, 33811920]; LEO1 (IntAct) [PMID 14681455, 20178742, 33811920]; PAF1 (IntAct) [PMID 14681455, 20178742, 33811920]; SKIC8 (IntAct) [PMID 14681455, 20178742, 33811920].